# multiple epiphyseal dysplasia 4

Organism: Rattus norvegicus
Source: Rat Genome Database disease ontology annotations
Evidence codes: ISO sequence orthology

A multiple epiphyseal dysplasia that has material basis in homozygous mutation in the SLC26A2 gene on chromosome 5q32.

Genes annotated directly (1):
- Slc26a2 (solute carrier family 26 member 2): ISO from CTD; ISO from OMIM; ISO from ClinVar PMID:10465113; 1 more

Identifier: DOID:0070300
Synonyms: autosomal recessive multiple epiphyseal dysplasia; EDM4; MED4; MULTIPLE EPIPHYSEAL DYSPLASIA TYPE 4; multiple epiphyseal dysplasia with bilateral patellae; multiple epiphyseal dysplasia with bilayered patellae
Parent terms: is a autosomal recessive disease; is a multiple epiphyseal dysplasia
